Organism: Mus musculus
Source: Enrichr library MGI Mammalian Phenotype 2017
Set type: genes associated with a phenotype

Genes (23):
Alpl, Atp6v1h, Col12a1, Col1a1, Creb3l1, Csf1, Csf1r, Cthrc1, Eif2ak3, Fig4, Gnptab, Id4, Kl, Nf2, Prdm5, Pthlh, Pth, Smpd3, Sost, Tmem64, Tnfrsf11a, Tnfrsf11b, Trip11

Gene list: MP:0004986 abnormal osteoblast morphology
